increased cerebral cortex cell density
Mus musculus, Mouse Genome Informatics, Mammalian Phenotype annotations of single-gene genotypes

increase of the density of cells of the cerebral cortex

Identifier: MP:0020599
Parent terms: is a abnormal cerebral cortex cell density

Genes whose perturbation gives this phenotype (1):
- Manf (mesencephalic astrocyte-derived neurotrophic factor): Manf<tm1a(KOMP)Wtsi>/Manf<tm1a(KOMP)Wtsi> PMID:29082311
